Disease: rhizomelic chondrodysplasia punctata type 5
Species: Rattus norvegicus
Database: Alliance of Genome Resources disease annotations
Description: A rhizomelic chondrodysplasia punctata that has material basis in autosomal recessive inheritance of homozygous or compound heterozygous mutation in the PEX5 gene on chromosome 12p13.31.
Identifier: DOID:0110854
Synonyms: RCDP5
Parent terms: is a rhizomelic chondrodysplasia punctata
Evidence codes: IEA electronic annotation

Associated genes (1):
- Pex5 (peroxisomal biogenesis factor 5): implicated via orthology, IEA based on PEX5 (Hsa)
